Organism: Rattus norvegicus
Source: Gene Ontology annotations
Aspect: biological process
Evidence codes: IBA biological aspect of ancestor; IEA electronic annotation; IMP mutant phenotype; ISO sequence orthology; ISS sequence or structural similarity

Genes annotated directly (13):
- Slit1 (slit guidance ligand 1): involved in, IEA; ISO
- Chn1 (chimerin 1): involved in, ISS; IBA; ISO
- Epha4 (Eph receptor A4): involved in, ISS; IEA; ISO
- Lhx3 (LIM homeobox 3): acts upstream of or within, ISO | involved in, IEA
- Lmo4 (LIM domain only 4): involved in, ISO
- Lhx1 (LIM homeobox 1): involved in, ISS; IEA; ISO
- Lhx4 (LIM homeobox 4): acts upstream of or within, ISO | involved in, IEA
- Nrp1 (neuropilin 1): involved in, IEA; ISO
- Sema3a (semaphorin 3A): involved in, IBA; ISO
- Plxna4 (plexin A4): involved in, IEA; ISO
- Fgf8 (fibroblast growth factor 8): involved in, IMP PMID:12403710
- Foxp1 (forkhead box P1): involved in, ISO
- Slit2 (slit guidance ligand 2): involved in, ISO

Genes annotated directly: acts upstream of or within, ISO (14):
- Alcam (activated leukocyte cell adhesion molecule)
- Ark2c (arkadia (RNF111) C-terminal like ring finger ubiquitin ligase 2C)
- Cdk5 (cyclin-dependent kinase 5)
- Cxcl12 (C-X-C motif chemokine ligand 12)
- Cxcr4 (C-X-C motif chemokine receptor 4)
- Egr2 (early growth response 2)
- Erbb2 (erb-b2 receptor tyrosine kinase 2)
- Etv4 (ETS variant transcription factor 4)
- Hoxa1 (homeobox A1)
- Hoxa2 (homeobox A2)
- Kif5c (kinesin family member 5C)
- Mnx1
- Mycbp2 (MYC binding protein 2)
- Nog (noggin)

Genes annotated directly: involved in, IBA (6):
- Ntn1 (netrin 1)
- Ntn3 (netrin 3)
- Ntn5 (netrin 5)
- Plxna3 (plexin A3)
- Rac1 (Rac family small GTPase 1)
- Rac3 (Rac family small GTPase 3)

Shown not to apply (1):
- Epha3 (Eph receptor A3): involved in, ISO

Further genes annotated to more specific terms (1):
- Sema3f (semaphorin 3F)

GO term: motor neuron axon guidance
The process in which the migration of an axon growth cone of a motor neuron is directed to a specific target site in response to a combination of attractive and repulsive cues.
Identifier: GO:0008045
Synonyms: motoneuron axon guidance; motor axon guidance; motor axon pathfinding
Parent terms: is a axon guidance
Child terms with annotated genes: branchiomotor neuron axon guidance (6)
